# TG(20:3(5Z,8Z,11Z)/18:0/20:2n6)

Organism: Homo sapiens
Source: Harmonizome dataset HMDB Metabolites of Enzymes
Set type: metabolite
Association: protein-metabolite associations by manual literature curation
Measurement: association by literature curation

Genes (34):
APOA1 APOA4 APOA5 APOB APOC3 APOE CD36 CEL CES1 CETP CPT1A CPT1B CPT2 DGAT1 DGAT2 LIPA LIPC LIPE LIPF LIPG LPL MGLL MOGAT1 MOGAT2 MOGAT3
MTTP P4HB PLB1 PNLIP PNLIPRP1 PNLIPRP2 PNPLA3 PNPLA4 SLC27A1

Link: http://www.hmdb.ca/metabolites/HMDB50928
